GO term: dendritic transport of messenger ribonucleoprotein complex
Species: Sus scrofa
Database: Gene Ontology annotations
Description: The directed movement of a messenger ribonucleoprotein complex along microtubules in nerve cell dendrites.
Identifier: GO:0098963
Synonyms: dendritic transport of mRNA RNP complex
Parent terms: is a dendritic transport
Aspect: biological process
Evidence codes: IEA electronic annotation

Genes annotated directly (3):
- LOC102165761 (heterogeneous nuclear ribonucleoprotein U): involved in, IEA
- PURA (purine rich element binding protein A): involved in, IEA
- SFPQ (splicing factor proline and glutamine rich): involved in, IEA
